Gene list: PMC6299639 F2
Species: Homo sapiens
Database: Enrichr library PFOCR Pathways 2023
Study: PMC6299639
Set type: genes read from a pathway figure of a published paper
Resource: https://pfocr.wikipathways.org/

Genes (27):
IRF3, MYD88, MNDAL, IFI213, IFI207, STAT1, IFI211, TLR2, IFI209, C3, IFI205, IFI203, TBK1, RNASEL, IFI204, C5, TRAF6, IFI16, TRAF3, IFI206, EIF2A, IFI203-PS, IFI214, TLR3, TCN1,
IFI208, MAVS
